positive regulation of T cell cytokine production (GO:0002726)
Homo sapiens, miEAA, GO Annotations indirect mature

microRNAs (339):
hsa-miR-369-3p, hsa-miR-4796-3p, hsa-miR-633, hsa-miR-4666a-3p, hsa-miR-6807-5p, hsa-miR-1295b-3p, hsa-miR-4473, hsa-miR-3144-3p, hsa-miR-2110, hsa-miR-519e-5p, hsa-miR-548t-5p, hsa-miR-152-3p, hsa-miR-1238-3p, hsa-miR-3941, hsa-miR-6740-5p, hsa-miR-526b-5p, hsa-miR-6086, hsa-miR-6516-3p, hsa-miR-6760-5p, hsa-miR-6813-3p, hsa-miR-542-3p, hsa-miR-6886-3p, hsa-miR-195-5p, hsa-miR-6133, hsa-miR-98-3p,
hsa-let-7f-1-3p, hsa-miR-574-5p, hsa-miR-377-5p, hsa-miR-409-3p, hsa-miR-181d-5p, hsa-miR-192-3p, hsa-miR-6794-5p, hsa-miR-1248, hsa-miR-132-3p, hsa-miR-1252-5p, hsa-miR-195-3p, hsa-miR-4682, hsa-miR-6825-5p, hsa-miR-146b-5p, hsa-miR-4524a-3p, hsa-miR-15a-5p, hsa-miR-940, hsa-miR-648, hsa-miR-579-3p, hsa-miR-6073, hsa-miR-4709-3p, hsa-miR-7159-5p, hsa-miR-142-5p, hsa-miR-4495, hsa-miR-1250-3p,
hsa-miR-380-3p, hsa-miR-548aw, hsa-miR-1237-3p, hsa-miR-3613-3p, hsa-miR-3192-3p, hsa-miR-6763-5p, hsa-miR-16-5p, hsa-miR-939-5p, hsa-miR-603, hsa-miR-5189-3p, hsa-miR-4537, hsa-miR-3120-3p, hsa-miR-4728-5p, hsa-miR-3611, hsa-miR-5692a, hsa-let-7a-5p, hsa-miR-646, hsa-miR-455-3p, hsa-miR-548f-5p, hsa-miR-124-3p, hsa-miR-96-5p, hsa-miR-186-5p, hsa-miR-92a-2-5p, hsa-miR-599, hsa-miR-526b-3p,
hsa-miR-6081, hsa-miR-503-5p, hsa-miR-20a-5p, hsa-miR-4510, hsa-miR-34b-5p, hsa-miR-362-3p, hsa-miR-429, hsa-miR-6511a-5p, hsa-miR-19b-3p, hsa-miR-595, hsa-miR-6864-3p, hsa-miR-5011-5p, hsa-miR-135b-5p, hsa-miR-29c-3p, hsa-miR-6765-5p, hsa-miR-136-5p, hsa-miR-2113, hsa-miR-19a-3p, hsa-miR-4776-3p, hsa-miR-7-1-3p, hsa-miR-6878-5p, hsa-miR-1304-5p, hsa-miR-3672, hsa-miR-6857-5p, hsa-miR-4516,
hsa-miR-16-2-3p, hsa-miR-5010-3p, hsa-miR-3202, hsa-miR-664b-3p, hsa-miR-519d-3p, hsa-miR-6769b-5p, hsa-miR-3182, hsa-miR-135a-5p, hsa-miR-605-3p, hsa-miR-6499-3p, hsa-miR-449c-5p, hsa-miR-340-5p, hsa-miR-200b-3p, hsa-let-7a-3p, hsa-miR-381-3p, hsa-miR-1247-3p, hsa-miR-411-3p, hsa-miR-33a-3p, hsa-miR-4465, hsa-miR-8485, hsa-miR-6732-5p, hsa-miR-4524b-5p, hsa-miR-5197-3p, hsa-miR-3924, hsa-miR-509-3p,
hsa-miR-1297, hsa-miR-3671, hsa-miR-4775, hsa-miR-96-3p, hsa-miR-148a-3p, hsa-miR-8082, hsa-miR-1249-5p, hsa-miR-4434, hsa-miR-21-5p, hsa-miR-627-3p, hsa-miR-450a-2-3p, hsa-miR-4263, hsa-miR-548au-3p, hsa-miR-4752, hsa-miR-502-5p, hsa-miR-218-5p, hsa-miR-379-3p, hsa-miR-656-3p, hsa-miR-527, hsa-miR-374a-5p, hsa-miR-3938, hsa-miR-568, hsa-miR-6854-5p, hsa-miR-7977, hsa-miR-548ah-5p,
hsa-miR-3148, hsa-miR-875-5p, hsa-miR-4635, hsa-miR-34a-5p, hsa-miR-1305, hsa-miR-17-5p, hsa-miR-93-5p, hsa-miR-767-5p, hsa-let-7b-3p, hsa-miR-9-5p, hsa-miR-23a-3p, hsa-miR-6851-5p, hsa-miR-3940-3p, hsa-miR-10a-5p, hsa-miR-8055, hsa-miR-5590-3p, hsa-miR-1225-3p, hsa-miR-24-3p, hsa-miR-6745, hsa-miR-3163, hsa-miR-502-3p, hsa-miR-15b-5p, hsa-miR-139-3p, hsa-miR-3609, hsa-miR-6869-5p,
hsa-miR-300, hsa-miR-6818-5p, hsa-miR-4735-5p, hsa-miR-548az-5p, hsa-miR-6127, hsa-miR-3973, hsa-miR-873-3p, hsa-miR-5696, hsa-miR-615-3p, hsa-miR-1226-5p, hsa-miR-515-5p, hsa-miR-497-5p, hsa-miR-6083, hsa-miR-1343-5p, hsa-miR-505-3p, hsa-miR-6769a-5p, hsa-miR-4753-3p, hsa-miR-20b-5p, hsa-miR-34b-3p, hsa-miR-6810-5p, hsa-miR-1910-3p, hsa-miR-1293, hsa-miR-664a-3p, hsa-miR-106b-5p, hsa-miR-892b,
hsa-miR-335-3p, hsa-miR-4762-3p, hsa-miR-4804-3p, hsa-miR-8060, hsa-miR-1827, hsa-miR-130b-5p, hsa-miR-3692-3p, hsa-miR-5589-3p, hsa-miR-3914, hsa-miR-6893-5p, hsa-miR-6124, hsa-miR-4670-3p, hsa-miR-143-3p, hsa-miR-142-3p, hsa-miR-6785-5p, hsa-miR-200c-3p, hsa-miR-153-5p, hsa-miR-363-5p, hsa-miR-1271-5p, hsa-miR-4279, hsa-miR-4303, hsa-miR-607, hsa-miR-4645-3p, hsa-miR-3175, hsa-miR-4760-3p,
hsa-miR-6792-5p, hsa-miR-200a-3p, hsa-miR-6849-5p, hsa-miR-182-5p, hsa-miR-3690, hsa-miR-6838-5p, hsa-miR-4254, hsa-miR-5692c, hsa-miR-6846-5p, hsa-miR-491-5p, hsa-miR-3150a-3p, hsa-miR-4722-5p, hsa-miR-371a-5p, hsa-miR-1468-3p, hsa-miR-6130, hsa-miR-149-3p, hsa-miR-6516-5p, hsa-miR-106a-5p, hsa-miR-424-5p, hsa-miR-5697, hsa-miR-4530, hsa-miR-6134, hsa-miR-2682-5p, hsa-miR-374b-5p, hsa-miR-183-5p,
hsa-miR-6867-5p, hsa-miR-668-3p, hsa-miR-942-5p, hsa-miR-6880-5p, hsa-miR-4799-5p, hsa-miR-4519, hsa-miR-6883-5p, hsa-miR-6805-5p, hsa-miR-329-3p, hsa-miR-500a-3p, hsa-miR-4534, hsa-miR-4524a-5p, hsa-miR-548aj-5p, hsa-miR-6756-5p, hsa-miR-520g-3p, hsa-miR-6809-3p, hsa-miR-4802-3p, hsa-miR-302c-3p, hsa-miR-4756-3p, hsa-miR-548x-5p, hsa-miR-5008-5p, hsa-miR-6079, hsa-miR-6748-5p, hsa-miR-664b-5p, hsa-miR-5088-3p,
hsa-miR-103a-3p, hsa-miR-4671-3p, hsa-miR-7-2-3p, hsa-miR-6797-5p, hsa-miR-383-3p, hsa-miR-548g-5p, hsa-miR-6848-5p, hsa-miR-4695-5p, hsa-miR-148b-3p, hsa-miR-7847-3p, hsa-miR-651-3p, hsa-miR-6851-3p, hsa-miR-5692b, hsa-miR-3681-5p, hsa-miR-3133, hsa-miR-532-5p, hsa-miR-1277-5p, hsa-miR-545-3p, hsa-miR-4483, hsa-miR-3689d, hsa-miR-190a-3p, hsa-miR-6833-5p, hsa-miR-6799-5p, hsa-miR-125a-5p, hsa-miR-520h,
hsa-miR-3065-5p, hsa-miR-548m, hsa-miR-1253, hsa-miR-3200-3p, hsa-miR-4693-3p, hsa-miR-6884-3p, hsa-miR-3190-3p, hsa-miR-4716-3p, hsa-miR-6853-3p, hsa-miR-590-3p, hsa-miR-5694, hsa-miR-3714, hsa-miR-520f-3p, hsa-miR-26a-5p, hsa-miR-1233-3p, hsa-miR-491-3p, hsa-miR-149-5p, hsa-miR-26b-5p, hsa-miR-146a-5p, hsa-miR-6808-5p, hsa-miR-4777-3p, hsa-miR-518a-5p, hsa-miR-670-3p, hsa-miR-888-5p, hsa-miR-4278,
hsa-miR-6165, hsa-miR-1976, hsa-miR-216b-5p, hsa-miR-7150, hsa-miR-107, hsa-miR-6766-5p, hsa-miR-548c-3p, hsa-miR-141-3p, hsa-miR-4489, hsa-miR-410-3p, hsa-miR-5703, hsa-miR-501-3p, hsa-miR-6129, hsa-miR-512-3p
